Relations of Homo sapiens NELFB in curated interaction databases, through Pathway Commons

NELFB interacts with ABCF1 (BioGRID) [PMID 22863883]; ABL1 (IntAct) [PMID 17474147]; ALDH3A2 (BioGRID) [PMID 20305087]; ANK1 (IntAct/BioGRID) [PMID 28514442, 33961781]; ARL10 (BioGRID) [PMID 35844135]; ATG16L1 (BioGRID) [PMID 30196744]; ATP1A1 (BioGRID) [PMID 20305087]; BRCA1 (IntAct/BioGRID) [PMID 11739404]; BRD4 (BioGRID) [PMID 30554943, 32416067]; BRDT (BioGRID) [PMID 30554943]; C9orf78 (BioGRID) [PMID 35241646]; CCT8 (BioGRID) [PMID 20305087]; CD274 (BioGRID) [PMID 32941674]; CDC5L (IntAct) [PMID 20467437]; CEBPE (IntAct/BioGRID) [PMID 20211142]; CENPM (BioGRID) [PMID 33961781]; COIL (BioGRID) [PMID 34079125]; CYP2J2 (BioGRID) [PMID 33961781]; DDA1 (BioGRID) [PMID 37689310]; DDX1 (BioGRID) [PMID 22863883]; DENR (IntAct/BioGRID) [PMID 20195357]; DHX15 (DIP) [PMID 18562274]; DHX9 (BioGRID) [PMID 22863883]; DIMT1 (BioGRID) [PMID 22863883]; DISC1 (IntAct) [PMID 31413325].
NELFB interacts with EDC4 (BioGRID) [PMID 22863883]; EFTUD2 (BioGRID) [PMID 28515276]; EIF2B2 (BioGRID) [PMID 22863883]; EIF2B3 (BioGRID) [PMID 22863883]; EIF3C (BioGRID) [PMID 22863883]; ELP6 (BioGRID) [PMID 26344197]; ERCC3 (DIP) [PMID 18562274]; ESR1 (BioGRID) [PMID 15342491]; ESR2 (BioGRID) [PMID 29509190]; FABP5 (IntAct/BioGRID) [PMID 24981860]; FECH (IntAct/BioGRID) [PMID 28514442, 33961781]; FKBP3 (BioGRID) [PMID 22863883]; FOS (BioGRID) [PMID 15530430]; FYN (IntAct) [PMID 17474147]; GRB2 (IntAct) [PMID 17474147]; GTF2B (DIP) [PMID 18562274]; GTF2F2 (DIP) [PMID 18562274]; GTF2H1 (DIP) [PMID 18562274]; GYPA (BioGRID) [PMID 33961781]; H3-3A (BioGRID) [PMID 36089195]; H3-3B (BioGRID) [PMID 36089195]; H3C1 (IntAct/BioGRID) [PMID 29568061, 36089195]; H3C10 (IntAct/BioGRID) [PMID 29568061, 36089195]; H3C11 (IntAct/BioGRID) [PMID 29568061, 36089195]; H3C12 (IntAct/BioGRID) [PMID 29568061, 36089195].
NELFB interacts with H3C2 (IntAct/BioGRID) [PMID 29568061, 36089195]; H3C3 (IntAct/BioGRID) [PMID 29568061, 36089195]; H3C4 (IntAct/BioGRID) [PMID 29568061, 36089195]; H3C6 (IntAct/BioGRID) [PMID 29568061, 36089195]; H3C7 (IntAct/BioGRID) [PMID 29568061, 36089195]; H3C8 (IntAct/BioGRID) [PMID 29568061, 36089195]; HCST (BioGRID) [PMID 33961781]; HNRNPU (BioGRID) [PMID 22863883]; HSPA9 (IntAct/BioGRID) [PMID 20195357]; IGF2BP3 (BioGRID) [PMID 22863883]; ILF2 (BioGRID) [PMID 22863883]; INTS1 (DIP) [PMID 18562274]; INTS10 (DIP) [PMID 18562274]; INTS12 (DIP) [PMID 18562274]; INTS2 (DIP) [PMID 18562274]; INTS6 (DIP) [PMID 18562274]; INTS9 (BioGRID) [PMID 35271311]; JUN (IntAct/BioGRID) [PMID 15530430, 25609649]; KCTD10 (BioGRID) [PMID 31280863]; KHDRBS3 (IntAct/BioGRID) [PMID 20195357]; KIAA1191 (BioGRID) [PMID 21153684]; KIR2DL4 (BioGRID) [PMID 33961781]; LRRK2 (IntAct) [PMID 31046837]; MAPK6 (IntAct/BioGRID) [PMID 21900206]; MED17 (DIP) [PMID 18562274].
NELFB interacts with MED27 (DIP) [PMID 18562274]; MGST1 (IntAct/BioGRID) [PMID 20195357]; MOB3C (BioGRID) [PMID 37536630]; MRE11 (BioGRID) [PMID 22863883]; MSH2 (BioGRID) [PMID 20305087]; NCBP1 (IntAct/BioGRID) [PMID 26496610, 32960270]; NCBP2 (IntAct) [PMID 26382858, 32960270]; NCK1 (IntAct) [PMID 17474147]; NELFA (IntAct/DIP/BioGRID) [PMID 12612062, 18562274, 20305087, 24981860, 26496610, 28514442 and 2 more]; NELFCD (IntAct/DIP/BioGRID) [PMID 12612062, 17353931, 18562274, 20305087, 24981860, 32296183 and 2 more]; NELFE (BIND/IntAct/DIP/BioGRID) [PMID 12612062, 14667819, 18562274, 20211142, 20305087, 24981860 and 6 more]; NMT1 (BioGRID) [PMID 22863883]; NTRK1 (BioGRID) [PMID 25921289]; NTRK3 (BioGRID) [PMID 24034695]; PA2G4 (BioGRID) [PMID 22863883]; PACSIN1 (IntAct) [PMID 20195357]; PIK3R1 (IntAct) [PMID 17474147]; PLCG1 (IntAct) [PMID 17474147]; POLR2A (DIP/BioGRID) [PMID 11940650, 18562274]; POLR2B (DIP/BioGRID) [PMID 18562274, 35271311]; POLR2C (IntAct/DIP/BioGRID) [PMID 18562274]; POLR2E (DIP/BioGRID) [PMID 18562274, 35271311]; POLR2F (BioGRID) [PMID 35271311]; POLR2H (DIP/BioGRID) [PMID 18562274, 35271311]; POLR2I (BioGRID) [PMID 35271311].
NELFB interacts with POLR2J (DIP/BioGRID) [PMID 18562274, 35271311]; POLR2K (BioGRID) [PMID 35271311]; PPP2CA (BioGRID) [PMID 35271311]; PRKN (BioGRID) [PMID 35256949, 35509820]; PRMT5 (DIP) [PMID 18562274]; PRNP (BioGRID) [PMID 36543142]; PRSS3 (IntAct/BioGRID) [PMID 24981860]; PTBP1 (BioGRID) [PMID 22863883]; RAD51 (IntAct/BioGRID) [PMID 25640309]; RECQL4 (BioGRID) [PMID 29229926]; RECQL5 (DIP) [PMID 18562274]; RFC4 (BioGRID) [PMID 22863883]; RNF123 (BioGRID) [PMID 29676528]; RNF4 (BioGRID) [PMID 29180619]; RPL23A (BioGRID) [PMID 22863883]; RPN1 (BioGRID) [PMID 20305087]; RUNX1 (BioGRID) [PMID 28533407]; S100A6 (BioGRID) [PMID 33961781]; SCO1 (BioGRID) [PMID 35831314]; SMARCA5 (IntAct) [PMID 20195357]; SNW1 (IntAct) [PMID 20467437]; SRSF1 (IntAct/BioGRID) [PMID 24981860]; SSRP1 (BioGRID) [PMID 35271311]; STIP1 (BioGRID) [PMID 33239621]; SUPT5H (DIP/BioGRID) [PMID 11940650, 18562274, 35271311].
NELFB interacts with SUPT6H (DIP) [PMID 18562274]; SYNCRIP (BioGRID) [PMID 22863883]; TCEA1 (DIP) [PMID 18562274]; TCEAL2 (IntAct) [PMID 20195357]; TIPARP (BioGRID) [PMID 35439318]; TLK2 (IntAct) [PMID 33323470]; TOMM40 (BioGRID) [PMID 31536960]; TP53BP1 (IntAct/BioGRID) [PMID 29656893]; TPRX1 (IntAct/BioGRID) [PMID 32296183]; TRIM28 (BioGRID) [PMID 29955894]; TRIM67 (BioGRID) [PMID 36215168]; VPS35 (IntAct) [PMID 24980502]; WWP2 (BioGRID) [PMID 31048545]; XYLT1 (BioGRID) [PMID 33961781]; YBX1 (BioGRID) [PMID 22863883]; YBX3 (BioGRID) [PMID 22863883]; YWHAB (IntAct/BioGRID) [PMID 24255178, 35271311, 36931259]; YWHAE (IntAct/BioGRID) [PMID 35271311, 35831314, 36931259]; YWHAG (IntAct/BioGRID) [PMID 35271311, 36931259]; YWHAH (IntAct/BioGRID) [PMID 36931259]; YWHAQ (IntAct/BioGRID) [PMID 36931259]; YWHAZ (IntAct/BioGRID) [PMID 35271311, 36931259]; ZRANB1 (BioGRID) [PMID 35944360].
NELFB is in a complex with NELFA (IntAct/CORUM) [PMID 10199401, 12612062, 14681455, 27282391, 31123063, 37591184]; NELFCD (IntAct/CORUM) [PMID 10199401, 12612062, 14681455, 27282391, 31123063, 37591184]; NELFE (IntAct/CORUM) [PMID 10199401, 12612062, 14681455, 27282391, 31123063, 37591184].